quinone reductase (NADPH) activity
Aspergillus nidulans FGSC A4, Gene Ontology annotations

Catalysis of the reaction: 2 a quinone + NADPH + H+ = 2 a 1,4-benzosemiquinone + NADP+.

Identifier: GO:0003960
Synonyms: NADPH:quinone reductase activity
Parent terms: is a NADPH dehydrogenase activity; is a oxidoreductase activity, acting on NAD(P)H, quinone or similar compound as acceptor
Aspect: molecular function
Evidence codes: IBA biological aspect of ancestor; IEA electronic annotation

Genes annotated directly (1):
- ANIA_00158 (quinone oxidoreductase family protein): enables, IBA; IEA

Genes annotated directly: enables, IBA (7):
- ANIA_01030 (zinc-binding alcohol dehydrogenase family protein)
- ANIA_01312 (zinc-binding alcohol dehydrogenase family protein)
- ANIA_03339 (zinc-binding alcohol dehydrogenase family protein)
- ANIA_03995 (zinc-binding alcohol dehydrogenase family protein)
- ANIA_08330 (zinc-binding alcohol dehydrogenase family protein)
- cipB
- orsE
